Organism: Homo sapiens
Source: Enrichr library Rummagene signatures
Set type: gene sets mined from supplementary tables of open-access papers
Resource: https://rummagene.com/

Labelled up (131):
ADAMTS4 AREG BOD1L1 BYSL CARD9 CCDC59 CCN1 CDC50B CDKN1A CH25H CKS2 CSRNP1 CXCL1 CXCL2 CXCL3 CYCS DDX21 DDX28 DPH2 DPH3 DPH3P1 DUSP6 DYNLL1 EIF2B2 EPHA2
ETS2 FGFBP1 FOSL1 GADD45A GCC1 GDF15 GRPEL1 H2AZ1 HAS1 HAS3 HBEGF HNRNPA0 HSPA8 HYAL2 ID1 IFRD2 IL1B IL20 IL36G IL6 ILF2 IMP4 IRF7 ISG20 IVL
KCNJ14 KRT16 LDLR LRRC59 MAFF MAT2A MCL1 MPZL2 MRPS17 MYD88 MYRF NCOA7 NDUFAF4 NIP7 NMB NOLC1 NOP56 NR4A1 NR4A3 NXF1 NXT1 ODC1 PAK1IP1 PCF11 PHLDA1
PHLDA2 PIF1 PIM2 PLEKHO2 PLK3 PLPP5 PMAIP1 POLE4 POLR1C POLR2D PPIF PRKAA1 PTP4A1 PUS3 RAMAC RAMACL RAN RBM4 RGS16 RIT1 RNPS1 RRP8 RRS1 RTEL1 S100A3
S100A9 SELE SERP1 SERTAD1 SFN SLC20A1 SLC25A25 SLC2A14 SLC2A3 SLC30A1 SNAI1 SNX5 SOCS3 SPRR1A TFAM THBS1 THUMPD1 TIMM8A TLNRD1 TNFRSF12A TOE1 TRMT10C TRMT6 TRNT1 TUBB
UBE2S VMP1 XBP1 ZMYND15 ZNF593 ZPR1

Set: PMC2874014-pone.0010776.s001.xls-Table 1-Table S1 Genes UP Regulated
Study: PMC2874014
